# vdac2

Organism: Homo sapiens
Source: Harmonizome dataset GeneRIF Biological Term Annotations
Set type: biological term
Association: gene-biological term associations from literature-supported statements describing functions of genes
Measurement: association by literature curation

voltage-dependent anion channel 2. This gene encodes a member of the voltage-dependent anion channel pore-forming family of proteins that are considered the main pathway for metabolite diffusion across the mitochondrial outer membrane. The encoded protein is also thought to be involved in the mitochondrial apoptotic pathway via regulation of BCL2-antagonist/killer 1 protein activity. Pseudogenes have been identified on chromosomes 1, 2, 12 and 21, and alternative splicing results in multiple transcript variants. [provided by RefSeq, May 2010] (NCBI Entrez Gene Database, 7417)

Genes (7):
BAX, BAK1, VDAC3, NOS3, BCL2L1, VDAC2, ALDOA
